Organism: Homo sapiens
Source: miEAA, GO Annotations indirect mature

microRNAs (79):
hsa-miR-200c-3p, hsa-miR-6507-3p, hsa-miR-587, hsa-miR-6791-3p, hsa-miR-4251, hsa-miR-148b-3p, hsa-miR-6764-5p, hsa-miR-7-5p, hsa-miR-4684-3p, hsa-miR-4685-5p, hsa-miR-3918, hsa-miR-490-5p, hsa-miR-4666a-5p, hsa-miR-8073, hsa-miR-193b-3p, hsa-miR-4691-3p, hsa-miR-4276, hsa-miR-660-3p, hsa-miR-297, hsa-miR-7156-3p, hsa-miR-18a-5p, hsa-miR-4252, hsa-miR-181a-2-3p, hsa-miR-567, hsa-miR-1277-5p,
hsa-miR-877-5p, hsa-miR-548u, hsa-miR-466, hsa-miR-181a-5p, hsa-miR-3924, hsa-miR-198, hsa-miR-221-5p, hsa-miR-5011-5p, hsa-miR-1258, hsa-miR-4328, hsa-miR-335-5p, hsa-miR-1301-3p, hsa-miR-1272, hsa-miR-146a-5p, hsa-miR-5581-3p, hsa-miR-3682-3p, hsa-miR-589-5p, hsa-miR-4512, hsa-miR-4787-3p, hsa-miR-574-5p, hsa-miR-4717-3p, hsa-miR-520h, hsa-miR-146b-5p, hsa-miR-223-5p, hsa-miR-520g-3p,
hsa-miR-670-5p, hsa-miR-4432, hsa-miR-7161-5p, hsa-miR-5047, hsa-miR-377-3p, hsa-miR-346, hsa-miR-190a-3p, hsa-miR-489-3p, hsa-miR-888-5p, hsa-miR-6829-3p, hsa-miR-6077, hsa-miR-2681-5p, hsa-miR-6867-5p, hsa-miR-513b-3p, hsa-miR-136-3p, hsa-miR-7153-5p, hsa-miR-9-5p, hsa-miR-5190, hsa-miR-5589-3p, hsa-miR-6837-5p, hsa-miR-155-5p, hsa-miR-128-3p, hsa-miR-675-3p, hsa-miR-8063, hsa-miR-4501,
hsa-miR-5094, hsa-miR-8070, hsa-miR-3973, hsa-miR-1915-3p

microRNA set: aorta smooth muscle tissue morphogenesis (GO:0060414)
